Organism: Schizosaccharomyces pombe
Source: Gene Ontology annotations
Aspect: cellular component
Evidence codes: IPI physical interaction

Genes annotated directly (2):
- pch1 (P-TEFB-associated cyclin T Pch1): part of, IPI PMID:12475973; IPI with cdk9 PMID:12475973
- cdk9 (P-TEFb-associated cyclin-dependent protein kinase Cdk9): part of, IPI PMID:12475973; IPI with pch1 PMID:12475973

GO term: P-TEFb complex
A dimeric positive transcription elongation factor complex b that comprises a cyclin-dependent kinase containing the catalytic subunit, Cdk9, and a regulatory subunit, cyclin T.
Identifier: GO:0070691
Parent terms: is a cyclin/CDK positive transcription elongation factor complex
